Organism: Rattus norvegicus
Source: Gene Ontology annotations
Aspect: biological process
Evidence codes: IBA biological aspect of ancestor; IMP mutant phenotype; ISO sequence orthology

Genes annotated directly (4):
- Rab11b (RAB11B, member RAS oncogene family): involved in, IMP PMID:14627637; IBA; ISO
- Tmem167a (transmembrane protein 167A): involved in, ISO
- Tmem167b (transmembrane protein 167B): involved in, ISO
- Trappc11 (trafficking protein particle complex subunit 11): involved in, ISO

GO term: constitutive secretory pathway
A process of exocytosis found in all eukaryotic cells, in which transport vesicles destined for the plasma membrane leave the trans-Golgi network in a steady stream. Upon exocytosis, the membrane proteins and lipids in these vesicles provide new components for the plasma membrane, and the soluble proteins inside the vesicles are released into the extracellular space.
Identifier: GO:0045054
Synonyms: constitutive exocytosis
Parent terms: is a exocytosis
